Relations of Homo sapiens PCDHB6 in curated interaction databases, through Pathway Commons

PCDHB6 interacts with BTN2A2 (BioGRID) [PMID 33961781]; KCNT2 (BioGRID) [PMID 33961781]; KLRG2 (BioGRID) [PMID 33961781]; LTBP1 (BioGRID) [PMID 33961781]; MACO1 (BioGRID) [PMID 33961781]; MAP2K7 (BioGRID) [PMID 33961781]; MAP3K7 (BioGRID) [PMID 33961781]; MELK (BioGRID) [PMID 33961781]; MYCBP2 (BioGRID) [PMID 33961781]; NMU (BioGRID) [PMID 33961781]; PCDHB12 (BioGRID) [PMID 33961781]; PCDHB16 (IntAct/BioGRID) [PMID 28514442, 33961781]; PCDHB4 (BioGRID) [PMID 33961781]; PCDHGC3 (BioGRID) [PMID 33961781]; PNPLA6 (BioGRID) [PMID 33961781]; POMT1 (BioGRID) [PMID 33961781]; POMT2 (BioGRID) [PMID 33961781]; PTPRD (BioGRID) [PMID 33961781]; PWWP3A (BioGRID) [PMID 33961781]; RPL23 (BioGRID) [PMID 33961781]; SLC27A6 (BioGRID) [PMID 33961781]; ST7 (BioGRID) [PMID 33961781]; ST7L (BioGRID) [PMID 33961781]; TMEM131 (BioGRID) [PMID 33961781]; UPK3BL1 (BioGRID) [PMID 33961781].